Kcnj6
Mus musculus, miEAA, miRTarBase mature

microRNAs (2):
mmu-miR-30e-5p mmu-miR-340-5p
